Field CA1
Mus musculus, Enrichr library Allen Brain Atlas

Set type: genes expressed above or below the brain average in a brain structure
Resource: http://www.brain-map.org/

Up-regulated or higher (344):
Grp, Aasdh, Abi1, Acap2, Actr3, Adcy9, Aff3, Aff4, Ak4, Akap13, Alox12b, Ar, Arf3, Arhgap12, Arhgap39, Arhgef25, Arhgef26, Arid1b, Arl15, Arpc1a, Arpc5, Ash1l, Atp13a3, Bcl11a, Bcl9,
Bms1, Borcs5, Brd9, Btbd9, Cacng8, Cadm2, Camk1g, Camta2, Cbl, Cblb, Cbr4, Ccbe1, Ccng2, Cd40, Cd8a, Cdc25b, Cdc42se2, Cdh11, Cebpa, Celf5, Cfap100, Cfp, Cga, Chrd, Clock,
Cnih2, Cnih3, Cnksr2, Cog5, Coq8a, Cotl1, Cpne8, Cpox, Cpt1c, Crim1, Crlf1, Crmp1, Cstf2t, CTRB2, Ctsg, Cttn, Cys1, Dab1, Dars1, Dhx33, Dio3, Dnajb11, Dnajc16, Dnase1l2, Doc2b,
Dock4, Drd5, Dscaml1, Dtwd1, Dtx4, Dusp4, Dusp6, Dyrk2, Dzip3, Efhb, Efna3, Egln2, Elfn2, Elk4, Eml3, Entrep2, Epha4, Epha6, Epha7, Ern2, Errfi1, Esyt2, Exoc6b, Extl1, Fbln2,
Fbn2, Fbxo41, Fer, Fgfr1op2, Fibcd1, Flad1, Foxg1, Foxn2, Foxn4, Fyb2, Fyn, Gabra2, Gabra5, Galnt17, Galntl6, Gdf5, Glt8d2, Gmppb, Gnaq, Gng10, Gnptab, Gpa33, Gpc4, Gpd2, Gpkow,
Gpr161, Gpr21, Gpt2, Grin2a, Grin2d, Grpel2, Gse1, Gtf2h5, Gtf3c2, Hes1, Hsh2d, Htr1a, Htr4, Hunk, Ifngr2, Igfbp4, Il1r1, Ipo11, Iqgap2, Itga4, Ivd, Kbtbd2, Kbtbd7, Elk1, Kcnj6,
Kctd12, Kctd13, Kctd6, Kdm4c, KIAA0247, KIAA2022, Kif1c, Kit, Klhl5, Klk8, Kpna3, Ksr1, Lats2, Lct, Lmo1, Lpl, Lrch2, Lrfn2, Ltbp4, Lyst, Mak16, Man1a, Mapk7, Mas1, Matn2,
Mchr1, Med10, Mgat4a, Mindy3, Mmd2, Mnx1, Morc3, Mrpl11, Mrpl53, Mrtfa, Msrb2, Mtmr1, Myadm, Mylip, Nadk, Nars2, Ncbp1, Ncor1, Ndst3, Ndst4, Neurod6, Nfkbiz, Ngf, Nhsl1, Nmt1,
Npr3, Nr3c2, Nr4a3, Nrp1, Nsd3, Numbl, Ociad2, Orai2, Osbpl11, Osbpl6, Otub2, Parp1, Pcdh20, Pcgf6, Pde11a, Pde1a, Pfas, Pfn1, Phf20, Pibf1, Pip5k1a, Pip5k1b, Pkp2, Plekha2, Plpbp,
Ccn3, Plxna1, Pole4, Ppp1r15b, Prkag2, Prpf39, Ptov1, Ptpdc1, Ptprg, Ptpru, Pycr2, Pygo1, Qtrt1, Rab5c, Rab8b, Ramp1, Raver2, Rb1, Rbm22, Rchy1, Rgs14, Rmi1, Rnf182, Rnft1, Rnft2, Rock1,
Rpusd3, Rras2, Runx2, Scrg1, Sema3e, Sema6c, Sephs1, Septin9, SERPINA3, Sh3bp5, Sh3rf1, Shisa6, Sinhcaf, Sipa1l3, Siral2, Skic8, Slc14a2, Slc26a4, Slc35f5, Slc35h1, Slc36a2, Slc39a1, Slc39a11, Slc44a5, Slc46a1,
Slc4a7, Slc50a1, Slc8a1, Slc9a2, Slc9a4, Slit3, Smyd5, Sowaha, Spink8, Srsf10, Sstr4, St6galnac5, Stim2, Taf1a, Tbc1d1, Tcf4, Tfdp2, Tgfb2, Thbs3, Thbs4, Thpo, Thsd4, Tle1, Tmem150c, Tmem167b,
Tmem200a, Tmem74, Tmem8b, Tnfrsf25, Tnrc6c, Tns3, Tomm34, Topors, Traip, Trpc4, Trpc5, Tut7, Ube2g2, Ubxn4, Ucma, Ulk4, Usp25, Usp46, Ust, Washc3, Wfs1, Xtbd1, Yeats2, Yipf3, Ywhab,
Zbtb16, Zbtb20, Zdhhc2, Zdhhc23, Zdhhc7, Zeb2, Zer1, Zfc3h1, Zfp182, Zfp277, Zfp281, Zfp462, Zfp706, Zfp846, Zhx1, Zhx3, ZNF189, Zranb3

Down-regulated or lower (378):
Plk3, Tmtc4, Ano6, Entpd2, Selenop, Tjp3, Esyt1, Cacng5, Igdcc4, Rnd2, Fads6, Dnajb4, Nrg2, Efhd1, Eif2ak1, Tmc7, Glra3, Minar1, Epha8, Hlx, Gria4, Ttf2, Tbc1d4, Pappa, Vegfb,
Plcxd2, Pank2, Aanat, Tspan17, Trim66, Tlr2, Ece2, Dnlz, Abcc12, Pla2g4a, Myom2, Cd48, Pigv, Alms1, Kcnt1, Ankrd24, Rasgrp3, Gk2, Tcf21, Slbp, Rnd1, Zdhhc19, Itga10, Dck, Slc10a7,
Anxa5, Gabrg1, Bcl2, Hdac8, Tmem41b, Ankfn1, Tpcn2, Cfb, G6pdx, Hcn2, Tyms, Osbpl9, Isl1, Vwa1, Rc3h1, Arhgap36, Apc2, Vat1l, Dtna, Ddt, Jund, mt-Nd3, Rrad, Dnajc19, Nrg4,
Slc25a24, Pcsk6, Caskin2, Rims3, Samhd1, Cpxm1, Cdhr1, Lfng, Rcan2, Kctd9, Hjurp, Gpr139, Cdh23, Calb2, Nherf2, Glra2, Snx22, Otp, Resp18, Clcn5, Insl5, Rit2, Myot, Kdelr2, Cit,
Cdhr2, SERPINB1, Zdhhc22, Pappa2, Carns1, Serpind1, Tmem63a, Tnip3, Baiap3, Nat1, Phactr4, Slc38a1, Ret, Adam30, Ebf3, Btc, Adcyap1, Slc25a15, Adamts16, Dhrs13, Zfp618, Cdk2ap1, Acly, Gch1, Iqsec3,
Cited1, Flt3, Efemp1, Rasa4, Nova1, Csdc2, Blvra, Hmgb4, Nt5dc1, Hoxb13, Kctd8, Lhfpl3, Gpr6, Slc6a11, Tap1, Tigd4, Lrrc49, Gbe1, Slc17a6, Plcd4, Tmem163, Pcdh11x, Cfh, Entpd3, Chrm2,
Pear1, Mbd3l1, Myo10, Tacr1, Kif5a, Mab21l1, Rida, Tmem45a, Coro2a, Tas2r146-ps1, Dct, Vat1, Hapln2, Septin10, Inpp4b, Gabrq, Ache, Tmem209, Cacng4, Tmem207, Atoh1, Tnrc6a, Mrgprd, Ankrd55, Glb1l,
Ppy, Mageb1, Hhatl, Lingo4, Als2cl, Krt17, Tinagl1, Cd74, Abhd4, Isyna1, Pold1, Pla2g6, Lhx5, Grin3b, Tshz2, Sesn3, Mob3b, Pbx3, Sox13, Apln, Tas1r3, Abhd8, Sema4g, Gpx5, Crlf2,
Brca1, Aldh1a2, Whrn, Myc, Ltbp3, Akap12, Lpin1, Syt2, Sv2c, Pnma5, Slc1a7, ACSM2A, Adora3, Sgo2a, Itga3, Zcchc12, Pld1, Fabp12, Arhgef15, Asb4, Col6a6, Gjd4, Pip5kl1, Itga2, Ccr2,
Golt1a, Uts2, Ecel1, Mvk, Polk, Sgsm1, Rnf152, FAM127A, TAS2R41, Avil, P2ry14, Timp1, Tapbp, Zfhx3, Osbpl5, Tns1, Tmem145, Or10q1, Slc18a2, Isoc1, Or10v1, Nell1, Elmo1, Arl10, Grid2ip,
Prune2, Vasp, Elmo3, CYP2J2, Unc45b, Gal, Lrp2bp, Glp1r, Plcb4, Pdcd11, Klk6, Syt4, P2rx6, Arhgef40, Lrrc8a, Bpifa1, Ddc, Lgr5, Itih3, Kat2b, Amy2b, Slc8a3, Col16a1, Spata20, Paip2b,
Grb7, Fam20c, Pdp2, Ctnna3, Gstcd, Kcnh8, Ankrd34b, Slc4a2, Th, Krt26, Fbxo3, Ccno, Spp1, Pmp22, Fcgrt, Adgre5, Dram2, Zfp276, Fbxw10, Mavs, Pcdha7, Cyp39a1, Spryd4, Aldh1a3, Myh14,
Rxfp4, ZNF705A, Rinl, Ltc4s, Hspa13, Itm2a, Ankrd34c, Pacc1, Nlrc4, Glra1, Slc25a31, Esrrg, Cux2, Palb2, Phox2a, Tsc22d3, Mest, Slc12a3, Rassf2, Cdh7, Vwa5b2, Prdx4, Camk2d, Ttc39a, Tfpi,
Tns2, Adamts2, Plce1, Fign, Gtf2ird1, Mylk, Samd4, Rassf8, Podxl2, Peg10, Ak8, ZNF208, Lrig1, Zfp521, Atp13a4, Chml, Col15a1, Macroh2a2, Ldhd, Irx2, Dennd2c, Rec8, Meox2, Iqcf1, F2r,
Edil3, Mapk12, Gpx3, Impa2, Dscam, Grb10, Fam149a, Lyzl6, Gdf15, Mthfd2, Bhmt2, C6ORF118, Tspan4, Hus1, Pdgfrl, Sparc, Brs3, S1pr2, Lrrc10, Gpr153, Igsf3, Cacna2d2, Hsf4, Pilra, Itgad,
Abhd3, Prr5l, Spint4
